Organism: Homo sapiens
Source: Gene Ontology annotations
Aspect: biological process
Evidence codes: IBA biological aspect of ancestor; IDA direct assay; IEA electronic annotation; IMP mutant phenotype; ISS sequence or structural similarity

Genes annotated directly (14):
- CALCA (calcitonin related polypeptide alpha): involved in, IDA PMID:10822112
- CASP8 (caspase 8): involved in, IMP (has input RIPK1; has input CFLAR) PMID:17047155
- CSF1 (colony stimulating factor 1): involved in, IDA PMID:2460758; IBA
- FADD (Fas associated via death domain): involved in, IMP PMID:17047155
- HCLS1 (hematopoietic cell-specific Lyn substrate 1): involved in, IEA
- HSF1 (heat shock transcription factor 1): involved in, IMP PMID:24504023
- ID2 (inhibitor of DNA binding 2): acts upstream of or within, ISS
- IL34 (interleukin 34): involved in, IDA PMID:23409120; IBA
- LIF (LIF interleukin 6 family cytokine): acts upstream of or within, IDA PMID:7957045
- MIR145 (microRNA 145): acts upstream of, IDA (results in development of M2 macrophage) PMID:30634164
- PF4 (platelet factor 4): involved in, IDA PMID:10666185
- PRKCA (protein kinase C alpha): involved in, ISS
- RIPK1 (receptor interacting serine/threonine kinase 1): involved in, IMP PMID:17047155
- TRIB1 (tribbles pseudokinase 1): involved in, IEA

Further genes annotated to more specific terms (1):
- TGFB1 (transforming growth factor beta 1)

GO term: positive regulation of macrophage differentiation
Any process that activates or increases the frequency, rate or extent of macrophage differentiation.
Identifier: GO:0045651
Synonyms: up regulation of macrophage differentiation; up-regulation of macrophage differentiation; upregulation of macrophage differentiation
Parent terms: is a positive regulation of myeloid leukocyte differentiation; is a regulation of macrophage differentiation
Regulates: positively regulates macrophage differentiation
Child terms with annotated genes: positive regulation of microglia differentiation (1)
